# Irf8 (interferon regulatory factor 8) (part 2 of 5)

Organism: Mus musculus
Source: UniBind robust binding sites
Method: ChIP-seq peaks with a well-placed motif match, within 1000 bases of a transcription start site; from most of the collection's experiments

Genes with a site, most supported first, continued:
Primpol, Gm45481, Fbxo8, Ndufa13, Lrrc25, Pik3r2, ENSMUSG00000100691, Gtpbp3, Cherp, D8Ertd738e, ENSMUSG00000087685, Farsa, Tnpo2, N4bp1, ENSMUSG00000064494, Kars1, Terf2ip, Dynlrb2, Gm10715, Bkgd, Zfp426, Fbxl12os, Gm48069, Yipf2, Timm29,
Stt3a, Gm26787, Ccdc15, Msantd2, Atp5mg, Pih1d2, Nkapd1, ENSMUSG00000087801, Hmg20a, Pdcd7, Polr2m, Cgas, ENSMUSG00000103715, Plscr1, Gm29139, Cep63, Anapc13, Aste1, Nek11, Arih2, Prkar2a, Rp31-ps19, Pdcd6ip, Myd88, Slc25a38,
Gm34425, Gm2774, Gm14636, ENSMUSG00000105367, Atp11c, Mtm1, Eif2s3x, Mir223hg, Mir421, Mir374b, Mir374c, Btk, ENSMUSG00000089471, Gm37277, Terf1, Ly96, Gm29649, Prim2, 1700001G17Rik, Imp4, Vma22, Cox5b, Vwa3b, ENSMUSG00000099576, ENSMUSG00000099135,
Gm8419, Stat1, Rps27a-ps1, Ccdc150, Maip1, Tyw5, Nrp2, Pikfyve, ENSMUSG00000073656, Cnppd1, Glb1l, Stk16, A630095N17Rik, Stk11ip, Dock10, Gm37645, Rhbdd1, Cab39, Cops7b, Inpp5d, ENSMUSG00000101662, Lrrfip1, Cops9, Gm7967, Ccnt2,
2900009J06Rik, Gm37368, Adipor1, Ddx59, 9230116N13Rik, Gm37045, Cfh, Edem3, 2810414N06Rik, Rgl1, Glul, Teddm2, Mir8114, Stx6, ENSMUSG00000049881, Rasal2, Scyl3, Tiprl, Tmco1, Fcgr4, Ndufs2, Cd244a, ENSMUSG00000104351, Ifi209, Gm37519,
Cox20, ENSMUSG00000086350, Tfb2m, Cnst, Degs1, Fbxo28, Mtarc2, Rrp15, ENSMUSG00000097784, D730003I15Rik, Plekhg1, Gm48280, Gm47770, Stx7, Rnf146, Gm30698, Rwdd1, Fyn, Traf3ip2, Gm16364, Mfsd4b3-ps, ENSMUSG00000085666, Pald1, Slx9, Sbno2,
Cirbp, 2310011J03Rik, Sgta, Mfsd12, Fzr1, Chst11, Nopchap1, Ttc41, Actr6, Gm17745, ENSMUSG00000112082, Gm34983, Gm28592, Gm30262, Zfc3h1, Ptprr, ENSMUSG00000112539, Timeless, Dnajc14, ENSMUSG00000087111, Limk2, Pes1, Nudcd3, A730071L15Rik, ENSMUSG00000084231,
Upp1, Sec61g, Prorsd1, ENSMUSG00000085165, Eml6, Slu7, Gm12159, Timd4, Gm16170, Or2v1, Tgtp1, Mgat1, Mgat4b, Rad50, Ccdc69, Tom1l2, Drc3, Llgl1, Aldh3a2, Prpsap2, Cox10, ENSMUSG00000087497, Stx8, Cfap52, Pik3r6,
Ndel1, Tnfsfm13, Tnfsf12, Ctdnep1, Elp5, ENSMUSG00000105100, ENSMUSG00000093858, Pitpna, Abr, Nsrp1, Mir423, Zfp207, Slfn4, Slfn3, Taf15, ENSMUSG00000088091, Mtmr4, Mir142b, Mir142, Lrrc59, Psmb3, Smarce1, Rnd2, Brca1, G6pc3,
Atxn7l3, Gpatch8, Polg2, Smurf2, ENSMUSG00000099125, Nherf1, Tmc6, Dnah17, Lgals3bp, Cant1, Aatk, ENSMUSG00000093264, Oxld1, Ccdc137, Hgs, Arl16, Dus1l, Gm11792, Msgn1, Cbll1, ENSMUSG00000112171, G2e3, ENSMUSG00000096349, Srp54a, Mis18bp1,
Wdr89, Med6, Psen1, Acot2, Isca2, Npc2, Adck1, Pld4, Gdi2, Tbce, Yae1d1, Gm48778, Zkscan4, ENSMUSG00000113440, H4c8, Gm11335, H2bc4, H2ac6, ENSMUSG00000104997, E2f3, Gm47754, Pak1ip1, A730081D07Rik, Cenpp, Nol8,
Hnrnpa0, Zfp455, Zfp729b, Tent4a, Ndufs6, Mrpl36, Gm46430, Cetn3, ENSMUSG00000097793, Tmem167, Xrcc4, Serinc5, Iqgap2, Ankra2, Utp15, Ppwd1, Cenpk, Rnf180, Plpp1, ENSMUSG00000114586, Oxsm, Sec24c, Hesx1, ENSMUSG00000114553, Sh3bp5,
1700109I08Rik, Gm49364, Tmem260, Gmpr2, Nedd8, Ska3, Mrpl57, Hmbox1, Ints9, ENSMUSG00000114618, Lpar6, 4930431P22Rik, Kbtbd6, Wbp4, Gm34589, Gpr183, Oxct1, ENSMUSG00000087221, Fyb1, Nup155, Il7r, Rrm2b, ENSMUSG00000115249, Dcstamp, Trps1,
Dscc1, Deptor, Gm22488, Cyrib, ENSMUSG00000116289, Them6, Gsdmd, Rpl8, Eif3d, Sh3bp1, Nol12, Tmem184b, Adsl, Prkag1, Atg101, Zfp740, Pfdn5, Map3k12, Ubald1, Pmm2, Tmem186, Nubp1, Bfar, Pphln1-ps1, ENSMUSG00000098652,
P2rx6, Lrrc74b, Ranbp1, Trmt2a, Magef1, Lpp, Dynlt2b, Iqcg, Rpl35a, Cd86, Cfap91, Zbtb20, Atg3, Slc35a5, Ift57, 4930547E14Rik, Gm11146, Gabpa, Atp5pf, Itgb2l, Fam3b, Gpr31a, Pdcd2, Gm5165, Riok2,
Gm53028, Zfp53, Mmp25, E4f1, Pgap6, BC004004, Zfand3, Pdxk-ps, Brd4, Gm26549, Zfp952, Hnrnpm, Btnl2, Prr3, ENSMUSG00000073405, BC023719, 9130008F23Rik, Trem2, Plin3, Khsrp, Gm9320, Wdr43, ENSMUSG00000117637, Prkce, Gm1976,
Map3k8, 4833419F23Rik, Gm50096, Rab18, Mapre2, Pik3c3, Sra1, Cd14, Hars1, Hars2, Pcdh1, Rnf14, 9130209A04Rik, C330018D20Rik, Csnk1a1, Napg, ENSMUSG00000118101, Ptpn2, Me2, Acaa2, ENSMUSG00000088689, Gm23119, Rpl17, ENSMUSG00000118004, ENSMUSG00000087838,
Slc66a2, Gm50327, Ndufv1, Eif1ad, Banf1, Slc25a45, Batf2, Rasgrp2, Polr2g, Ttc9c, Eef1g, Ms4a6c, Gm47242, Smarca2, Mms19, Ubtd1, Dnmbp, ENSMUSG00000117848, Cuedc2, Wbp1l, Pdcd11, Atp5mk, Calhm2, Cfap43, Celf2,
Stam, Stamos, Acbd5, Il1rn, Agpat2, Vav2, ENSMUSG00000048316, Uck1, Tor2a, ENSMUSG00000085397, Orc4, Mbd5, Cytip, Fap, Hat1, Zc3h15, Hsd17b12, ENSMUSG00000081010, Eif3m, Arl14ep, Ivd, Rad51, Rpap1, Wdr76, Mfap1a,
Dusp2, Il1b, Vps16, Pced1a, Shld1, Mcm8, Trmt6, Sec23b, Thbd, ENSMUSG00000082318, Aar2, Bpi, Tox2, Stk4, ENSMUSG00000084816, Stau1, Zfas1, Gm25878, ENSMUSG00000098430, Rps21, Mir3091, Zc2hc1a, Gm23592, Ythdf3, ENSMUSG00000082766,
Hps3, Mir3092, Mfsd8, Gm2011, 6430590A07Rik, Gm42608, Slc33a1, Kpna4, Rapgef2, 6430573P05Rik, Tmem154, Rps3a1, Gm37933, Cd1d1, Rhbg, Tmem79, Bglap2, Msto1, Cks1b, Slc39a1, Crtc2, Ints3, S100a4, Scnm1, Tnfaip8l2,
Txnip, Sec22b, Gm15999, St7l, Capza1, 2010016I18Rik, Gm43233, Fndc7, Dph5, A930005H10Rik, Agl, Gm42994, Arln, 4933405D12Rik, Gm43286, Snora24, ENSMUSG00000104960, Gm43010, Tet2, Gm42567, Manba, Slc39a8, Sh3glb1, Odf2l, Ubxn2b,
Rad54b, Osgin2, ENSMUSG00000084408, Tstd3, Manea, Pnrc1, Smim8, Nol6, Dcaf12, Gm26084, Galt, Gne, Polr1e, Ccdc180, Rnf20, Smc2, Smc2os, Mexis, ENSMUSG00000073846, ENSMUSG00000089286, Ugcg, Inip, Gm12543, Prpf4, Cdc26,
Frem1, Haus6, Caap1, ENSMUSG00000076294, Jak1, Mier1, Tmem59, Tceanc2, 9630013D21Rik, Rad54l, Tmem69, Macf1, Mtf1, Yrdc, 1110065P20Rik, Ago3, Zmym1, Tlr12, Pef1, Tmem222, Sh3bgrl3, Pafah2, Srrm1, Mir700, Eloa,
Ddost, Mul1, Micos10, Gm13645, Cdk11b, Gm16023, ENSMUSG00000092698, 5031425E22Rik, Srpk2, Prkag2, ENSMUSG00000054116, Abhd1, Rbks, Babam2, Pisd, Tmem129, Tacc3, Slc75a1, Gm42507, Stx18, Bod1l, Rell1, Atp8a1, Gm5108, Gm43499,
Chic2, Cxcl9, Scarb2, 2010109A12Rik, Ccni, Ccng2, Gm43545, Spp1, Gm42793, Rpl5, Dipk1a, Gm42596, ENSMUSG00000104576, Kctd10, Ube3b, Gm42550, Slc8b1, P2rx4, Camkk2, Gm43684, Bri3bp, Polr2j, Ccz1, ENSMUSG00000093856, Zkscan14,
Polr1d, Gm15408, Uspl1, Mm2pr, Alox5ap, Hsph1, Gm5300, Met, Gm17172, Gm7492, Adck2, Mrps33, Znrf2, Igkv12-98, Igkv19-93, Immt, Gm44771, Tgoln1, Gm44202, ENSMUSG00000109556, Dysf, C87436, Ruvbl1, Chchd6, ENSMUSG00000097693,
1810044D09Rik, Rbsn, Thumpd3, Gm43868, Gm44167, ENSMUSG00000042087, ENSMUSG00000093105, Ccdc77, Bid, Ndufa9, Akap3, BC064078, ENSMUSG00000107898, Irag2, Ergic2, 4732416N19Rik, Ipo8, 2610017A05Rik, Ppp1r12c, Kmt5c, Sbk3, Zfp865, Zbtb45, Rab4b, Sertad3,
Pld3, Psmd8, Klk1b16, Gm45122, Vrk3, Zfp473, Irf3, Bcl2l12, Tmem143, Syngr4, Gm5331, ENSMUSG00000069196, Fanci, Ap3s2, ENSMUSG00000097699, Cib1, Gdpgp1, Rps17, Ramac, ENSMUSG00000085080, Hikeshi, Or51a10, Taf10, Tmem41b, Kdm8,
Sult1a1, Cdipt, Cdiptos, Mvp, Cd2bp2, ENSMUSG00000108402, Itgax, Armc5, Zfp696, Wdr11, Plekha1, ENSMUSG00000086108, Edrf1, Lrrc27, Stk32c, Gm45328, ENSMUSG00000110115, Slc67a1, Tpcn2, Trappc5, Gm45231, Mrps31, Gm45453, Ikbkb, ENSMUSG00000054822,
Gins4, Ido1, Tm2d2, Tacc1, Nsd3, Gm45413, Zfp703, Eif4ebp1, Nrg1, Leprotl1, Cep44, Sap30, Tma16, Tssk6, Borcs8, Rfxank, ENSMUSG00000079033, Tmem38a, Smim7, Nr3c2, Gm45872, Nudt21, Ogfod1, Katnb1, Cfap20,
Gm45892, Rrad, Ranbp10, Psmd7, Cmtr2, Mir1957b, Taf1c, ENSMUSG00000091952, A530010L16Rik, Arv1, Ttc13, Fsaf1, Gnpat, Disc1, Gm45746, Zfp1006, Cep57, Cwc15, Kdm4d, Zfp558, ENSMUSG00000098940, Hspa8, Rps25, Trappc4, Bud13,
ENSMUSG00000111147, 4933433G08Rik, Kif23, Rpl4, Zwilch, Snapc5, Gm18587, Pigb, Pigbos1, Arpp19, Myo5a, Bcl2a1b, Gm29094, Ctsh, Morf4l1, Cep70, Gm38327, Zmynd10, Hyal3, Naa80, Usp19, Qars1, Ptpn23, Prss43, 5830454E08Rik,
ENSMUSG00000084706, Gm47095, Slc6a20b, Ppp2r3d, Atp6ap2, Med14, Gm14634, Gm14549, Or5bh3, Arhgap4, Tasl, ENSMUSG00000081397, Rps4x, Pbdc1, Morf4l2, Maged2, Ptchd1, Gm15156, Zrsr2, Siah1b, Tcea1, ENSMUSG00000079671, Gm38342, Cnnm4, Ankrd39,
Actr1b, Tmem131, Unc50, Coa5, Cnot11, Wdr75, Gm37535, Ormdl1, Pms1, Gm28778, Gm37863, 4930444A19Rik, Cd28, ENSMUSG00000098850, ENSMUSG00000086836, Atic, ENSMUSG00000093956, Arpc2, Gm37931, Zfp142, Bcs1l, Gm28294, Hjurp, ENSMUSG00000088371, Per2,
Capn10, Septin2, Hdlbp, Sept2, Gm24553, Serpinb10, Nifk, Rnu4atac, ENSMUSG00000107722, Insig2, Gm37174, ENSMUSG00000086706, Rassf5, Gm37954, Slc41a1, Gm15849, Snrpe, Zbed6, Zc3h11a, Cyb5r1, Ube2t, Glrx2, Tsen15, Arpc5, Gm38009,
ENSMUSG00000079138, Mr1, Cacybp, 4933417C20Rik, Gorab, Kifap3, Sft2d2, Dcaf6, Pou2f1, Ifi206, Ifi203, Gm24919, H3f3a, H3f3aos, Cnih3, Taf1a, Gpatch2, Pacc1, Ppp2r5a, Traf5, Gm26879, Hhat, Mthfd1l, Esr1, Tab2,
Ust, Stx11, Gm46188, Sgk1, ENSMUSG00000097295, Epb41l2, Hddc2, Cdk19, ENSMUSG00000038491, Fig4, Foxo3, Gm48065, Gm49339, Lilrb4b, Lilrb4a, Gopc, Msl3l2, Ddx21, Gm47257, ENSMUSG00000064317, Bsg, Polr2e, Rps15, Matk, Sirt6,
Nfyb, Polr3b, ENSMUSG00000097309, 1810014B01Rik, Igf1, Slc17a8, Elk3, Amdhd1, Ccdc38, Ube2n, Galnt4, Gm48768, Gm48851, Tspan8, ENSMUSG00000112711, Usp15, ENSMUSG00000099088, Gm4129, Mars1, Myl6, Rab5b, Ormdl2, Sarnp, Bloc1s1, Pik3ip1,
Gm12592, Nf2, Thoc5, Eldr, Rab1a, Cct4, Rel, Papolg, ENSMUSG00000084769, Stk10, Dock2, Ccng1, Ttc1, Havcr1, Sec24a, ENSMUSG00000086039, Gm12258, ENSMUSG00000081262, 1700007J10Rik, Grap, Akap10, Adprm, Sco1, Mfsd6l, Alox8,
Kcnab3, Txndc17, 4933427D14Rik, Gm57849, ENSMUSG00000105756, Wdr81, Prpf8, Gm10392, Myo18a, Ksr1, Nf1, Utp6, Ccl7, Ccl8, ENSMUSG00000081828, Rffl, Slfn10, AA465934, Mmp28, Ccl6, Ccl4, Brip1, Brip1os, Dhx40, Smg8,
Mrpl27, Eme1, Zfp652os, Gm11537, Sp2, Tbkbp1, Cwc25, Plxdc1, Med1, Cdk12, Tmem106a, Itga2b, Strada, Gm11707, Gna13, ENSMUSG00000045065, Abca6, Map2k6, Mif4gd, Unk, Srp68, Exoc7, Snhg20, ENSMUSG00000088529, Mir6516,
Birc5, Ccdc40, Tbc1d16, Eif4a3, Slc38a10, ENSMUSG00000085636, ENSMUSG00000043993, Mrpl12, ENSMUSG00000086929, Sectm1b, Gm25821, Gm48896, ENSMUSG00000092653, Bcap29, Hbp1, ENSMUSG00000114141, Ifrd1, Gm7008, Mir1938, Sptssa, Eapp, Baz1a, Gm20403, Nfkbia, Mia2,
Klhl28, Togaram1, Arf6, ENSMUSG00000052673, Cdkl1, ENSMUSG00000020992, Psma3, Timm9, 2700049A03Rik, Max, Gphn, Gm48226, Gm3791, Mideas, Ptgr2, Fam161b, Coq6, Acyp1, Tmed10, Gm47819, Fos, Irf2bpl, Zc3h14, Gm53034, Trip11,
ENSMUSG00000093579, Atxn3, Cpsf2, Ndufb1, Ubr7, Gm20604, Gon7, Gm28051, Serpina3f, Atg2b, Gskip, Papola, Evl, 1700001K19Rik, Tecpr2, Cinp, Mir203, Tex22, ENSMUSG00000076731, Ighv8-13, Sp8, H4c9, H3c7, Gm11338, Gm47065,
ENSMUSG00000088573, ENSMUSG00000113170, ENSMUSG00000114665, Riok1, Cage1, Snrnp48, Gcnt2, ENSMUSG00000114723, Mak, Mcur1, Jarid2, Nup153, Lman2, ENSMUSG00000076246, Zfp935, Platr25, Fancc, Lpcat1, Gm47467, ENSMUSG00000114554, Rasa1, Ssbp2, Spz1, Homer1, Wdr41,
Aggf1, Tnpo1, Gtf2h2, Gm37830, Pik3r1, Rgs7bp, Depdc1b, ENSMUSG00000090358, Gapt, Ndufs4, 4833420G17Rik, ENSMUSG00000025450, Tmem267, 3110070M22Rik, Dnase1l3, Gm47794, Rtraf, Dnajc9, Samd8, Ppif, Ghitm, Gm49180, Mapk1ip1l, ENSMUSG00000114977, Ap5m1,
Exoc5, Klhl33, Rnase12, Or5au1, Hnrnpc, Supt16, ENSMUSG00000097533, Lrp10, Tm9sf1, Gm49747, Nup58, Dleu2, Fndc3a, Rcbtb2, 4930432J09Rik, Ptger4, Gm38282, Nipbl, Lmbrd2, Skp2, 1700047G03Rik, Cct5, Atpsckmt, Rpl30, ENSMUSG00000115685,
ENSMUSG00000115829, Pabpc1, ENSMUSG00000093021, Slc25a32, Dcaf13, Gm49254, Mir1907, Eif3h, 9130401M01Rik, Ntaq1, Zfat, Chrac1, 4933427E11Rik, Jrk, ENSMUSG00000099034, Scx, Gm49510, Eif3l, Rps19bp1, Tnrc6b, ENSMUSG00000080527, Gm20324, Cyb5r3, Pim3, Sco2,
Chkb, ENSMUSG00000079242, Gm44502, Alg10, Mir7648, Gxylt1, Ddx23, Smarcd1, Tfcp2, Bin2, A330009N23Rik, Myg1, Prr13, Calcoco1, D930007P13Rik, Hnrnpa1, Ube2v2, Gm7748, Yars2, Tbx1, Dvl3, Gm16618, Apod, Zfp148, 1700007L15Rik,
Stfa2l1, Gm49652, Pla1a, 4930542D17Rik, Senp7, Tfg, Tbc1d23, Ftdc1, Gm26019, Gm9584, Hspa13, Usp16, Gm49704, A930006K02Rik, Gm49625, Ifnar1, Ifngr2, Dop1b, 1600002D24Rik, Synj2, Tulp4, Ezr, Sft2d1, 4930506C21Rik, Gm49987,
Gm15426, Mrpl18, Tcp1, Lix1, Zfp946, Paqr4, Prss30, Rnps1, D330041H03Rik, Nherf2, Rps2, Snora64, Snora78, ENSMUSG00000090101, Mrps34, Eme2, Uqcc4, Ube2i, Wdr24, Rhot2, Mrpl28, Rps2-ps9, Anks1, Cdkn1a, BC051226,
Rgl2, Rps18, Vps52, H2-DMa, H2-Ob, Stk19-ps1, Dxo, Whr1, Bag6, Lst1, Atat1, Gm20495, H2-M10.2, Cdc5l, B230354K17Rik, Satb1, Rab5a, Hdgfl2, Safb2, Safb, Fer, Lpin2, Ypel5, Gm31645, Cebpz,
Ndufaf7, Zfp36l2, Fbxo11, Epc1, Mir1893, Gm28529, Snrpd1, Riok3, Impact, Kctd1, ENSMUSG00000117613, Gm50035, Gypc, Wdr36, Ankhd1, ENSMUSG00000099488, Prelid2, Ythdc2, ENSMUSG00000088804, Ap3s1, Atg12, Iigp1c, Rps14, Grpel2, 1500015A07Rik,
Mbd1, Zfp407, Socs6, Cd226, 1810055G02Rik, Gm36608, Ptprcap, Tbc1d10c, Gm50230, Rad9a, Gm30082, ENSMUSG00000117718, Rbm14, Gm21992, Cfl1, Kat5, Wdr74, Stx5a, Nxf1, ENSMUSG00000118261, Uqcc3, Asrgl1, ENSMUSG00000024658, Gm50324, Ms4a14,
Gm38275, Oosp1, Osbp, Tle4, Gm50129, 2410080I02Rik, Uhrf2, Minpp1, Gm54639, Pank1, Htr7, Marchf5, Gm46649, Hhex, Tm9sf3, Kazald1, Fbxw4, Oga, 2310034G01Rik, Gsto1, Gm30381, Pdcd4, Tcf7l2, Eif3a, Rbm17,
Ankrd16, Fbh1, Arl5b, Nsun6, Abi1, Ndor1, Tmem203, Traf2, Cacfd1, Wdr5, Rxra, Tor1b, Tor1a, Fubp3, Cntrl, Ptgs1, Zbtb6, ENSMUSG00000108210, Psmb7, Ppp6c, ENSMUSG00000084938, 4930555B11Rik, Map3k20, Ift70a1, Rbm45,
Prkra, Sestd1, Itga4, Calcrl, Zdhhc5, Timm10, Or4c116, Ptprj, ENSMUSG00000085471, Acp2, ENSMUSG00000086206, Creb3l1, ENSMUSG00000085417, Trim44, Cstf3, Rcn1, Knstrn, Rmdn3, Ino80, Ccndbp1, Serf2, Mfap1b, Terb2, Patl2, Slc27a2,
Usp8, Trpm7, Chchd5, Ckap2l, Gm14023, Stk35, Rnf24, Slx4ip, Crnkl1, Cfap61, Kiz, E130215H24Rik, Abhd12, Id1, Tspyl3, Gm15557, Ergic3, 6430550D23Rik, Rab5if, 5430405H02Rik, Mybl2, Ywhab, Zfp335, Zfp335os, ENSMUSG00000085129,
Rnf114, Spata2, Adnp, Cables2, Helz2, Rtel1, Zgpat, Arfrp1, Abhd16b, Rgs19, Gm37647, Tpd52, Lrrcc1, Sirpd, Trim55, Mynn, Sec62, ENSMUSG00000097786, Skil, Gm43821, 2400006E01Rik, Gm37199, Elf2, Ndufc1, Exosc8,
Alg5, Ccnl1, Gm37305, Mfsd1, Golim4, Gm37256, Ppid, Tmem131l, ENSMUSG00000093390, Shc1, Pygo2, Ltap1, Ubap2l, Gm53012, S100a11, Zfp687, ENSMUSG00000085956, Prpf3, Gm26594, Mrps21, C920021L13Rik, Sf3b4, ENSMUSG00000097204, ENSMUSG00000085754, Ddx20,
Dennd2d, Csf1, Ampd2, Psma5, ENSMUSG00000085102, Rtca, Dpyd, Rwdd3, Gm43287, Mettl14, Ap1ar, Gm43653, Gar1, Aimp1, Tbck, Bdh2, Tspan5, Pkn2, Gm43646, Ctbs, Spata1, Gng5, Zranb2, ENSMUSG00000105834, Srsf11,
ENSMUSG00000085295, Mms22l, Mdn1, ENSMUSG00000081592, Rngtt, Gm11934, Dnaja1, Mir207, Ubap1, Enho, Gm12405, ENSMUSG00000087142, Tln1, Creb3, Exosc3, Trmo, ENSMUSG00000082111, Hsdl2, Slc31a2, Tex48, Cdk5rap2, ENSMUSG00000088367, Tm2d1, ENSMUSG00000088548, Patj,
Dnai4, 4921539E11Rik, 4930456L15Rik, 4933424M12Rik, Nrdc, Cdkn2c, Faf1, Lrrc41, Uqcrh, ENSMUSG00000028698, Rnf220, Gm12922, Thrap3, Sfpq, Zmym6, Laptm5, Srsf4, Ythdf2, Phactr4, Stx12, Gm13033, Gpn2, Arid1a, Hmgn2, Syf2,
Clic4, Pnrc2, Usp48, Capzb, Akr7a5, Slc66a1, Fhad1, Miip, Fv1, Pgd, Pik3cd, ENSMUSG00000082140, Kcnab2, Tprg1l, Gm16008, Noc2l, Gm43728, Nom1, Il6, Slc35f6, Mir5625, Zfp512, ENSMUSG00000106950, ENSMUSG00000088514, Slbp,
ENSMUSG00000106834, Ablim2, Tmem128, Slc2a9, Hs3st1, Gm42551, Gm43183, Med28, Gm43323, Srd5a3, ENSMUSG00000106282, Grsf1, Mob1b, Gm25290, Gm43040, Cnot6l, Mrpl1, Anxa3, Gm42602, Gm42601, Gm33370, Gm33100, Gm43145, Mir5619, Idua,
Pus1, Chek2, Hscb, Gm42780, Ccdc121rt3, Usp30, Git2, Ankrd13a, ENSMUSG00000094377, ENSMUSG00000096243, Rph3a, Diablo, Chchd2, Gm43480, Rfc2, Tbl2, Plod3, Znhit1, Epo, ENSMUSG00000029720, Lrch4, ENSMUSG00000106478, Zfp113, Ap4m1, Mcm7,
Sun1, Zfand2a, Mad1l1, Rnf6, Gtf3a, Katnal1, Sem1, Pot1a, 2210408F21Rik, Exoc4, Nup205, Ift56, Ssbp1, Tpk1, Zfp212, Gimap5, Malsu1, 9130019P16Rik, Tigd2, ENSMUSG00000107968, Serbp1, Gm9728, Cd8a, Gm44172, Cd207,
Cct7, Pradc1, Tprkb, Nat8f1, Timcc, Pcyox1, ENSMUSG00000108120, Isy1, Sec61a1, Gm44430, Trnt1, Tada3, Tmcc1, Gm43863, Wnk1, ENSMUSG00000107600, Phb2, Emg1, Ing4, Gm44597, Gapdh, Tnfrsf1a, Clec9a, Atf7ip, Gm44140,
Wbp11, Plekha5, ENSMUSG00000087277, Itpr2, Gm15781, Pira13, Hspbp1, Rpl28, ENSMUSG00000087915, Ccdc61, Opa3, Vasp, Fosb, Ercc1, Ppp1r37, Smg9, Zfp574, Megf8, Ccdc97, Gm20479, 2310022A10Rik, Gm17199, Zfp383, Alkbh6, Tyrobp,
Cox6b1, Usf2, Gramd1a, AW146154, Gm20449, 1700008O03Rik, Ap2a1, Nosip, Prrg2, Ruvbl2, Gtf2h1, Hps5, Tsg101, ENSMUSG00000109203, Fancf, Siglech, Klf13, Gm45080, ENSMUSG00000087834, Lrrk1, Lrrc28, Polg, ENSMUSG00000108599, Ngrn, Sec11a,
Ints4, Xrra1, Spcs2, Pold3, Gm45399, Or51i1, Arfip2, ENSMUSG00000089847, Gm45799, Mrpl17, Gm32676, Rps15a, Itpripl2, Coq7, Eef2k, Polr3e, Arhgap17, Eif3c, Gm25579, Pagr1a, Pagr1b, AI467606, Zfp553, Zfp629, Stx4a,
Gm44674, ENSMUSG00000109137, Oat, 9430038I01Rik, Inpp5a, Bet1l, Ric8a, Rnh1, Irf7, Fgf15, Arhgef18, Cd209a, Cd209d, Gm36956, Zfp958, Gm7461, Gm6410, Lig4, Abhd13, Ing1, Cul4a, Pcid2, Rasa3, Hook3, Gm45267,
Pdlim3, Cdkn2aip, Gm45242, Zfp866, Yjefn3, Kxd1, Lsm4, Ccdc124, Myo9b, Haus8, Tmem221, Hsh2d, Usp38, Inpp4b, Dnajb1, Adgre5, Prkaca, Trmt1, Calr, Prdx2, Rnaseh2a, Thsd8, Lpcat2, Gm52979, Matcap1,
ENSMUSG00000110611, Slc12a4, Rps26-ps1, Rfwd3, 1700030J22Rik, ENSMUSG00000104484, Piezo1, Ankrd11, Tcf25, Egln1, Gm31718, Pard3, Fam76b, Zfp846, Ldlr, ENSMUSG00000097155, Acad8, Thyn1, Prdm10, 4930517E14Rik, Fli1, Gm25630, Gm16096, ENSMUSG00000086360, Il10ra,
Ttc12, Pts, Gm47077, Ddx10, Npat, Atm, Rcn2, Ptpn9, Adpgk, Anp32a, Pias1, Dennd4a, Hacd3, Gm47270, Bnip2, Gm28731, Rfx7, 4930509E16Rik, Lrrc1, ENSMUSG00000099094, Phip, ENSMUSG00000102882, Dipk2a, Spsb4, Pik3cb,
Msl2, Trf, Topbp1, Manf, ENSMUSG00000090207, Bcl2a1c, Cmtm6, Stt3b, Tgfbr2, Dlec1, ENSMUSG00000111533, Nktr, Gm26797, Gm17020, Dgkk, Mir1198, Pim2, Rbm3, Rbm3os, Thoc2, ENSMUSG00000088278, Amer1, Jpx, ENSMUSG00000099189, ENSMUSG00000083889,
P2ry10, Tasl2, Acsl4, Bclaf3, Mospd2, Snhg6, Slco5a1, Tram1, Rpl7, Spata31e2, Uggt1, Neurl3, Kansl3, Gm33533, Hibch, Kctd18, Stradb, Trak2, Wdr12, Pard3b, Eef1b2, Snora41, Gm26457, ENSMUSG00000105060, Xrcc5,
Rpl37a, Ttll4, Dnajb2, Dnpep, Mir6353, A630001G21Rik, Eif4e2, Hes6, Asb1, ENSMUSG00000100247, ENSMUSG00000101275, Slc35f5, Srgap2, Fam72a, Gm37676, Rabif, ENSMUSG00000096712, Timm17a, Ipo9, Kif21b, Gm15850, Gm26979, Acbd6, Mrps14, Rc3h1,
Zbtb37, Gas5, Gm26224, 2810442N19Rik, Gm16548, Mpc2, Gm16565, Gm37904, Sh2d1b1, Atf6, ENSMUSG00000053925, Gm10522, Fcgr3, Ppox, Ufc1, Alyref2, ENSMUSG00000091993, ENSMUSG00000094668, Dcaf8, Or6k6, Or6k2, Gm15423, Itpkb, ENSMUSG00000055676, Gm17967,
ENSMUSG00000089429, Mia3, Dusp10, 1700056E22Rik, Gm37800, Pcmt1, Ltv1, Cited2, Abracl, Gm48546, Gm33056, Mir6413, ENSMUSG00000097739, E030030I06Rik, Mir6905, Trmt11, Nt5dc1, Hdac2, Gm31992, Gtf3c6, ENSMUSG00000065870, Snord3a, Gm47473, F930017D23Rik, 4933404K13Rik,
Qrsl1, Rtn4ip1, Prdm1, Gm47580, ENSMUSG00000093406, Vsir, Eif4ebp2, Slc25a16, ENSMUSG00000088674, Jmjd1c, Gm32255, Zwint, Bcr, Snrpd3, Gucd1, Cabin1, Derl3, Mcm3ap, Ybey, Med16, ENSMUSG00000095023, Tmem259, Adat3, Scamp4, Ap3d1,
Sf3a2, Plekhj1, Dapk3, ENSMUSG00000053603, Gm4799, ENSMUSG00000054027, Utp20, Gm16155, Gm49167, Cep83, Cep83os, Plxnc1, ENSMUSG00000112544, ENSMUSG00000090665, Atxn7l3b, ENSMUSG00000097185, Thap2, Nup107, Dyrk2, Kics2, Slc16a7, Gm47972, Mir26a-2, B4galnt1, Pip4k2c,
ENSMUSG00000086499, Hsd17b6, Naca, Myl6b, Eif4enif1, Selenom, Morc2a, Tug1, Ewsr1, Rhbdd3, Gck, Ykt6, Gm24000, ENSMUSG00000093168, Pus10, Pex13, Mtif2, Rtn4, Psme4, Rars1, Gm12148, Clint1, Thg1l, Zfp62, Canx,
Jade2, Uqcrq, ENSMUSG00000085718, Irf1, ENSMUSG00000081107, Galnt10, Zfp39, ENSMUSG00000086063, Arf1, Flcn, ENSMUSG00000087249, Cops3, Alkbh5, Usp22, Gm45605, Zswim7, Ttc19, Snord49b, Snord49a, 2410006H16Rik, ENSMUSG00000086674, Fbxw10, Gas7, Snord118, Eif4a1,
Polr2a, Gm12311, Slc16a13, Arrb2, Dhx33, Aspa, Ywhae, Dbil5, Gemin4, Timm22, Fam222b, Rpl23a, Supt6, Sdf2, Nos2, Evi2b, ENSMUSG00000083161, Slfnlnc, Ccl9, ENSMUSG00000081449, Heatr6, Ddx52, Mrm1, Dhrs11, 4930502E09Rik,
Ggnbp2, Myo19, Pigw, Tubd1, Rps6kb1, ENSMUSG00000099291, ENSMUSG00000104856, ENSMUSG00000098641, ENSMUSG00000104896, Supt4a, Mrps23, Nme1, Nme1-nme2, B230206L02Rik, Ankrd40, ENSMUSG00000085578, 4833417C18Rik, Gm11534, Snf8, Gm11531, Snx11, Cbx1, Cdk5rap3, D030028A08Rik, Mrpl10,
Lrrc46, Fbxl20, Gm22059, Casc3, Rara, Eif1, Naglu, Coasy, ENSMUSG00000065944, Nmt1, Hexim2, Kansl1, Map3k3, Icam2, Tex2, Gm11696, Amz2, Abca8b, Slc39a11, Mtnap1, Vcf1, Unc13d, ENSMUSG00000054418, Usp36, Sgsh,
Slc26a11, Endov, A930037H05Rik, Asxl2, 1110002L01Rik, Dnmt3aos, Smc6, Gen1, Rock2, Slc66a3, Gm49326, Kidins220, ENSMUSG00000113774, ENSMUSG00000113745, Crppa, Etv1, ENSMUSG00000064489, Snx6, Gm24296, Prorp, Psma6, Sec23a, Mdga2, Gm23826, Mgat2,
Rpl36al, Sos2, Trmt5, Slc38a6, Ppp2r5e, Mthfd1, Gm47525, Zbtb1, Zbtb25, Pals1, Exd2, S2bpcox16, Synj2bp, Gm17191, ENSMUSG00000091947, Rnf113a2, Ltbp2, Gm47817, Slirp, ENSMUSG00000079036, Snw1, ENSMUSG00000086689, Galc, Gpr65, Gm40893,
Foxn3, Btbd7, Glrx5, ENSMUSG00000088789, ENSMUSG00000113722, Ppp2r5c, Eif5, Coa8, Bag5, Tmem179, Ighv5-2, Gm37511, ENSMUSG00000114091, Larp4b, Heatr1, Gm48783, Gm18362, Vps41, ENSMUSG00000076746, ENSMUSG00000113313, Zkscan3, C230035I16Rik, ENSMUSG00000104750, ENSMUSG00000105874, ENSMUSG00000085603,
Dusp22, Irf4, ENSMUSG00000084175, Gmds, ENSMUSG00000113965, Tubb2b, Bloc1s5, Gm47400, ENSMUSG00000114247, Phactr1, Mylip, Zfp169, ENSMUSG00000053181, Zfp346, Rgs14, Dbn1, Caml, Tifab, Isca1, ENSMUSG00000089875, ENSMUSG00000113473, Ptch1, Slc71a2, Uqcrb, Ramacl,
Gm28557, Ell2, ENSMUSG00000114125, ENSMUSG00000096675, Arb2a, Adgrv1, Zcchc9, Ap3b1, Gm9776, Hmgcr, Btf3, Gm9828, Bdp1, Gm41043, Dimt1, Smim15, Mtrex, Dhx29, Arl15, Parp8, Flnb, Gm15913, Nr1d2, Rpl15, Nkiras1,
Ppp3cb, 1810062O18Rik, Arhgef3, Tasor, Sfmbt1, Nek4, Capn7, Eaf1, Mettl6, Ercc6, Gm49024, Psmc6, Cnih1, Gm48933, Wdhd1, Socs4, Gm49150, Gm49245, Haus4, Ajuba, Cmtm5, Ngdn, Ap1g2, Mphosph8, Btf3-ps18,
Cryl1, ENSMUSG00000098914, R3hcc1, Gm49293, Lrrc63, Gtf2f2, Gpalpp1, Nufip1, Rgcc, Acod1, Ndfip2, Gm31072, 1700100I10Rik, Rap2a, Fbxo4, Rimoc1, Gm2093, ENSMUSG00000088749, Lifr, Spef2, Drosha, 6030458C11Rik, Retreg1, Cox6c, Spag1
